# modulation of chemical synaptic transmission

Organism: Homo sapiens
Source: Harmonizome dataset GO Biological Process Annotations 2023
Set type: biological process
Association: gene-biological process associations from curated gene annotations
Measurement: association by literature curation

Any process that modulates the frequency or rate of synaptic transmission, the process of communication from a neuron to a target (neuron, muscle, or secretory cell) across a synapse. (Gene Ontology, GO_0050804)

Genes (124):
ABR, ADIPOQ, AGER, AKAP9, APP, ATP1A2, BAIAP3, BCR, BEGAIN, BTBD9, CACNA1A, CACNA1B, CACNG5, CAMK2A, CASK, CDH2, CDK5, CDKL5, CHRNA7, CHRNB2, CHRNB4, CLN3, CLSTN1, CLSTN2, CLSTN3,
CNTNAP4, CPLX1, CPLX2, CPLX3, CPLX4, CX3CR1, DGKI, DGKZ, DLG4, DLGAP1, DLGAP2, DLGAP3, DLGAP4, DRD2, DYSF, EIF4EBP2, FER1L4, FER1L5, FMR1, FXR1, GRIA1, GRIA2, GRIA3, GRIA4, GRID1,
GRID2, GRIK1, GRIK2, GRIK3, GRIK4, GRIK5, GRIN3A, GRIN3B, GRM1, GRM2, GRM3, GRM4, GRM5, GRM6, GRM7, GRM8, GSK3B, HCRT, HOMER1, IL1B, IQSEC2, ITGB1, KCNMB4, KCTD13, LGI1,
LRP8, LRRC4, LRRC4C, LRRK2, MAPK8IP2, MCTP1, MCTP2, MEF2C, MYOF, NLGN1, NLGN2, NLGN3, NLGN4X, NLGN4Y, NMU, NOL3, NPAS4, NPTX1, NPTX2, NPTXR, NRG3, OPHN1, OTOF, PLPPR4, PPP3CA,
PTEN, PXK, RELN, RIMS1, RIMS2, RIMS3, RIMS4, RNF167, SLC12A2, SLC38A1, SLC4A8, SLC6A9, SLC8A2, SLC8A3, SNCAIP, SYN1, SYN3, SYT1, TMEM108, TNF, TPRG1L, TRIO, UNC13A, USP46

Link: http://amigo.geneontology.org/amigo/term/GO_0050804
